# ankyrin binding

Organism: Canis lupus familiaris
Source: Gene Ontology annotations
Aspect: molecular function
Evidence codes: IBA biological aspect of ancestor; IEA electronic annotation

Binding to ankyrin, a 200 kDa cytoskeletal protein that attaches other cytoskeletal proteins to integral membrane proteins.

Genes annotated directly (1):
- PLEC (plectin): enables, IBA; IEA

Genes annotated directly: enables, IEA (12):
- CACNA1D (calcium voltage-gated channel subunit alpha1 D)
- CDH1 (cadherin 1)
- KCNJ11 (potassium inwardly rectifying channel subfamily J member 11)
- KCTD6 (potassium channel tetramerization domain containing 6)
- NRCAM (neuronal cell adhesion molecule)
- PTPRC (protein tyrosine phosphatase receptor type C)
- RHAG (Rh associated glycoprotein)
- RHBG (Rh family B glycoprotein)
- RHCG (Rh family C glycoprotein)
- SCN5A (sodium voltage-gated channel alpha subunit 5)
- SLC8A1 (solute carrier family 8 member A1)
- SPTB (spectrin beta, erythrocytic)

Identifier: GO:0030506
Parent terms: is a cytoskeletal protein binding
